Organism: Homo sapiens
Source: Harmonizome dataset DisGeNET Gene-Disease Associations
Set type: disease
Association: gene-disease associations curated from genetic association studies
Measurement: genetic association by data aggregation from genome-wide association and other genetic association studies

Genes (175):
ABCC9, ACE, ADAR, ADAT3, ADH1B, ADIPOQ, AGPS, AKR1A1, ALDH2, ALG13, ANK3, AP4M1, APOE, APP, ASPA, ATP13A2, ATXN1, ATXN3, AVP, BDNF, BIN1, C9orf72, CAD, CAPN1, CCL2,
CCR5, CD14, CD163, CD2AP, CD33, CDK5, CDKL5, CDKN2A, CEACAM1, CHMP2B, CLN3, CLN5, CLU, CRP, CRYGD, CSF2, CTSB, CXCL12, CXCL8, DNAJC6, DNMT3L, DPYS, DRD2, ENO2, EPM2A,
FBLN1, FGF1, FGF2, FGF23, FGFR3, FMR1, FTO, GCA, GGT1, GGTLC3, GLUD2, GLUL, GPT, GRID2, GRM7, GRN, GSTP1, HDAC3, HFE, HGSNAT, HLA-DRB1, HNRNPA1, HNRNPA2B1, HPGDS, HSPA5,
HTT, IFIH1, IFNA1, IFNA13, IFNB1, IGFBP2, IL6, ITPA, KCNMB2, KIF5B, KIF7, KL, LAMC2, LBR, LGI1, LTA, MAPT, MBTPS2, MED20, MPO, NAGLU, NANP, NARS2, NAXE, NDUFA11,
NDUFS1, NDUFS2, NDUFV1, NDUFV2, NECAP1, NEFL, NHLRC1, NHLRC2, NINL, NRGN, NUCLEOLIN, P4HB, PADI1, PCCA, PCK1, PDIA2, PGAP1, PGAP2, PICALM, PLP1, PLXNA2, PODXL, POLG, PRSS3, PSEN1,
PTPN23, PVR, RAG1, RARS1, RBM45, RNASEH2A, RNASEH2B, RNASEH2C, SAMHD1, SCN2A, SERAC1, SETBP1, SNAP25, SNCA, SORL1, SPON1, SPTAN1, ST7, SYNJ1, TANGO2, TARDBP, TBCK, TGFB1, TGM6, TIMM50,
TIMP4, TLR2, TLR3, TMEM106B, TNF, TPP1, TPRKB, TPSG1, TREM2, TREX1, TRMT5, TSPO, TTR, USP9X, VCP, VEGFA, VIP, WDR45, WDR73, WDR81, WWOX, XPA, YME1L1, ZNF335, ZNF592

Gene list: Brain Atrophy
Partial or complete wasting (loss) of brain tissue that was once present. (Human Phenotype Ontology, HP_0012444)
Link: https://www.disgenet.org/browser/0/1/0/C4551584
